ZNF418 (Homo sapiens): relations recorded in curated interaction databases

ZNF418 interacts with CENPB (BioGRID) [PMID 33961781]; GPCPD1 (BioGRID) [PMID 33961781]; KRTAP10-6 (IntAct/BioGRID) [PMID 32296183]; KRTAP10-7 (IntAct/BioGRID) [PMID 25416956]; MIDN (BioGRID) [PMID 33961781]; NKTR (BioGRID) [PMID 33961781]; PAK1 (IntAct/BioGRID) [PMID 20936779]; PTPN4 (BioGRID) [PMID 33961781]; SMARCAD1 (BioGRID) [PMID 33961781]; TBC1D14 (BioGRID) [PMID 33961781]; TGM4 (BioGRID) [PMID 33961781]; TRIM24 (BioGRID) [PMID 33961781]; TRIM26 (BioGRID) [PMID 33961781]; TRIM28 (BioGRID) [PMID 33961781]; TRIM33 (BioGRID) [PMID 33961781]; UNC13B (BioGRID) [PMID 33961781]; USP34 (BioGRID) [PMID 33961781]; VILL (BioGRID) [PMID 33961781]; ZNF195 (BioGRID) [PMID 33961781]; ZNF267 (BioGRID) [PMID 33961781]; ZNF845 (BioGRID) [PMID 33961781]; ZYG11A (BioGRID) [PMID 33961781].